P-type sodium:potassium-exchanging transporter activity
Xenopus tropicalis, Gene Ontology annotations

Enables the transfer of a solute or solutes from one side of a membrane to the other according to the reaction: ATP + H2O + Na+(in) + K+(out) = ADP + phosphate + Na+(out) + K+(in).

Identifier: GO:0005391
Synonyms: P-type sodium:potassium-exchanging ATPase activity; sodium/potassium-exchanging ATPase activity; sodium/potassium-transporting ATPase activity; sodium:potassium exchanging ATPase activity; sodium:potassium-exchanging ATPase activity
Parent terms: is a P-type sodium transporter activity; is a P-type potassium transmembrane transporter activity
Aspect: molecular function
Evidence codes: IBA biological aspect of ancestor; IEA electronic annotation

Genes annotated directly (5):
- atp12al (ATPase, H+/k+ transporting, nongastric, alpha polypeptide like): enables, IEA; IBA
- atp1a1 (ATPase Na+/K+ transporting subunit alpha 1): enables, IEA; IBA
- atp1a2 (ATPase, Na+/K+ transporting, alpha 2 polypeptide): enables, IEA; IBA
- atp1a3 (ATPase, Na+/K+ transporting, alpha 3 polypeptide): enables, IBA
- atp4a (ATPase H+/K+ transporting subunit alpha): enables, IBA
